Organism: Homo sapiens
Source: Enrichr library Rummagene signatures
Set type: gene sets mined from supplementary tables of open-access papers
Resource: https://rummagene.com/

Labelled down (199):
ABHD1, ACER2, AIRE, ANKMY1, ANKRD23, ANKRD37, ARFRP1, ASB16, B3GALT4, B3GNT9, BARX1, BRICD5, CA11, CACNB1, CD70, CD99L2, CDK18, CELSR2, CELSR3, CFAP70, CHRNA10, CLDN7, CNTFR, COL25A1, CRB3,
CYBB, DCHS1, DENND4C, DKK3, DMRT2, DNAAF4, DNER, DYRK3, ECT2L, EFNB3, ENTREP1, FAM156A, FAM156B, FBLN7, FBXO15, FBXO41, FER1L5, FFAR2, FGD3, FGD4, GAL3ST4, GFI1, GFRAL, GPR137C, GPR85,
GRAMD1C, GRIK4, HACD2, HCST, HECW2, HMX2, HTR3A, HTRA1, ICOSLG, IGSF11, IGSF8, IGSF9, IL22RA1, IRF5, ITGAX, KCNA7, KCNE3, KLF17, KRTCAP3, LIMD2, LMO2, LMTK1, LPAR6, LY6K, MAN1C1,
MAPK15, MAPK4, MGAT5B, MINAR1, MKX, MPL, MTCL3, MYLK, MYLK4, NGEF, NIPAL1, NR5A2, NR6A1, NXPH2, ODF4, PAK3, PCDH1, PCDHA9, PDK4, PGAP3, PIP5K1B, PLEKHG6, PLXNA4, PLXND1, POU2F2,
PRICKLE3, PRICKLE4, PRIMA1, PRRT1, PRRT2, PRSS1, PRSS2, PRSS3, PRSS3P2, PRSS8, PTPRM, RAB19, RAB33A, RAB43, RAMP1, RNF144A, RNF207, RRAS, SCARA3, SCN8A, SCUBE2, SDR16C5, SHISA4, SLC16A13, SLC2A10,
SLC30A10, SLC4A8, SLC5A5, SNAI2, SNED1, SORCS1, SOX18, SPACA5, SPACA5B, ST6GALNAC2, ST8SIA6, SVEP1, TAS2R19, TAS2R20, TAS2R30, TAS2R31, TAS2R33, TAS2R36, TAS2R43, TAS2R45, TAS2R46, TAS2R50, TCEA2, TEDDM1, TFDP1,
TFDP3, THBS4, TMC6, TMEM176B, TMEM178A, TMEM184A, TMEM200B, TMEM63A, TMEM63C, TRPM3, TSPAN11, TSPAN4, TTC21A, UNC5CL, USP20, USP35, USP51, UTY, VIPR2, ZBTB47, ZFP41, ZFP42, ZFPM1, ZFYVE27, ZKSCAN3,
ZKSCAN4, ZMYND10, ZNF117, ZNF287, ZNF354C, ZNF385C, ZNF423, ZNF486, ZNF490, ZNF506, ZNF583, ZNF595, ZNF667, ZNF679, ZNF688, ZNF708, ZNF716, ZNF718, ZNF722, ZNF726, ZNF728, ZNF732, ZNF735, ZNF90

Gene set: PMC5987482-12864 2018 4810 MOESM3 ESM.xlsx-Intersection DOWN-Unnamed 2
Study: PMC5987482
